Organism: Homo sapiens
Source: Biocyc, Enrichment Map gene sets

Genes (1):
TST

Pathway: thiosulfate disproportionation IV (rhodanese)
Identifier: PWY-5350
